bambi
Homo sapiens, Harmonizome dataset GeneRIF Biological Term Annotations

BMP and activin membrane-bound inhibitor. This gene encodes a transmembrane glycoprotein related to the type I receptors of the transforming growth factor-beta (TGF-beta) family, whose members play important roles in signal transduction in many developmental and pathological processes. The encoded protein however is a pseudoreceptor, lacking an intracellular serine/threonine kinase domain required for signaling. Similar proteins in frog, mouse and zebrafish function as negative regulators of TGF-beta, which has led to the suggestion that the encoded protein may function to limit the signaling range of the TGF-beta family during early embryogenesis. [provided by RefSeq, Jul 2008] (NCBI Entrez Gene Database, 25805)

Set type: biological term
Association: gene-biological term associations from literature-supported statements describing functions of genes
Measurement: association by literature curation

Genes (11):
- BAMBI (BMP and activin membrane bound inhibitor)
- CTNNB1 (catenin beta 1)
- DVL2 (dishevelled segment polarity protein 2)
- FZD5 (frizzled class receptor 5)
- LRP6 (LDL receptor related protein 6)
- MIR20A (microRNA 20a)
- NFKB1 (nuclear factor kappa B subunit 1)
- SMAD3 (SMAD family member 3)
- SMAD4 (SMAD family member 4)
- SMAD7 (SMAD family member 7)
- WNT1 (Wnt family member 1)
